ovarian serous carcinoma cell
Homo sapiens, Harmonizome dataset TISSUES Text-mining Tissue Protein Expression Evidence Scores

Set type: tissue
Association: protein-tissue associations from automated text-mining of biomedical literature
Measurement: association by text-mining

Genes (19):
- TLN1 (talin 1)
- AMER1 (APC membrane recruitment protein 1)
- HAS3 (hyaluronan synthase 3)
- KRT17 (keratin 17)
- PDCD4 (programmed cell death 4)
- PTGDR2 (prostaglandin D2 receptor 2)
- EVPL (envoplakin)
- HAS2 (hyaluronan synthase 2)
- HAS1 (hyaluronan synthase 1)
- EPX (eosinophil peroxidase)
- MIR21 (microRNA 21)
- ILK (integrin linked kinase)
- DKK1 (dickkopf Wnt signaling pathway inhibitor 1)
- CLDN1 (claudin 1)
- CLDN7 (claudin 7)
- AIFM1 (apoptosis inducing factor mitochondria associated 1)
- PTGDS (prostaglandin D2 synthase)
- GZMB (granzyme B)
- MMP1 (matrix metallopeptidase 1)
